Organism: Homo sapiens
Source: Enrichr library GWAS Catalog 2025
Set type: genes mapped to variants associated with a trait
Resource: https://www.ebi.ac.uk/gwas

Genes (10):
- DAGLA (diacylglycerol lipase alpha)
- FADS1 (fatty acid desaturase 1)
- FADS2 (fatty acid desaturase 2)
- FADS3 (fatty acid desaturase 3)
- FEN1 (flap structure-specific endonuclease 1)
- LCT (lactase)
- MYRF (myelin regulatory factor)
- PDXDC1 (pyridoxal dependent decarboxylase domain containing 1)
- RAB3IL1 (RAB3A interacting protein like 1)
- TMEM258 (transmembrane protein 258)

Set: PLASMA OMEGA-3 POLYUNSATURATED FATTY ACID LEVELS (ALPHALINOLENIC ACID)
